Organism: Drosophila melanogaster
Source: FlyEnrichr library GO Biological Process 2018
Set type: genes annotated to a Gene Ontology biological process

Genes (25):
klar, wkd, Vhl, Sec23, Vha68-2, rib, Rbcn-3B, Zpr1, Membrin, wat, CCT3, Mtp, Rbcn-3A, Moe, shot, Sac1, gammaCOP, garz, knk, Syb, kkv, Rho1, btsz, rhea, Sec24CD

Gene list: lumen formation, open tracheal system (GO:0035149)
